Organism: Homo sapiens
Source: Enrichr library Reactome Pathways 2024
Set type: genes taking part in a curated pathway
Resource: https://reactome.org/download-data

Genes (9):
RIPK1, RRM1, UL36, CASP8, MLKL, OPG199, 3A, RIPK3, NS

Gene set: Microbial Modulation Of RIPK1-mediated Regulated Necrosis
